Transcription factor: FOXP2 (forkhead box P2)
Species: Homo sapiens
Database: ChEA3, ReMap ChIP-seq library
Content: genes near the strongest ChIP-seq peaks of the factor, merged over experiments

Putative targets (1454):
MIDN, ATP5F1D, MIR661, CIRBP, CBARP, CIRBP-AS1, FAM174C, MROH6, JUNB, MIR5684, NAPRT, MAFK, KDM6B, CIC, PRDX2, TMEM88, GSDMD, HIC1, ERF, PLEC, CD151, CRACR2B, CYB5D1, LTBP4, MIR212,
PNPLA2, MIR132, MIR23A, RNASEH2A, MIR27A, MIR24-2, SNORA52, TIGD5, PIDD1, RPLP2, NANOS3, SOCS3, EEF1D, MKNK2, METRN, PXDN, IER2, STX10, PTBP1, FBXL16, POLR2L, TSPAN4, GPX4, ANTKMT, LINC01836,
WDR24, POLR2E, JMJD8, MADCAM1, DLL4, STUB1, SLC25A22, RN7SKP175, TPGS1, BAIAP2, BAIAP2-DT, ZC3H3, PANO1, RHBDL1, MIR4745, NRARP, HAGHL, CCDC78, GPR137, OVCA2, GPT, GSK3A, REXO1, EFNA2, KIFC2,
ZFTRAF1, RHOT2, PPP1R16A, PYCR3, EFNA1, FOXH1, NKPD1, SLC33A2, NR2F1-AS1, KLF16, TMUB1, AGAP3, RAI1, HES1, LZTS2, GATA3, CXXC5-AS1, GATA3-AS1, BBC3, FASTK, RN7SL236P, PLCB3, NR2F1, CCDC106, GADD45B,
CLDN6, U2AF2, CIMAP1D, PPP1R14B, THOC6, HCFC1R1, VGF, OAZ1, JSRP1, BTBD2, KLF6, TNFRSF12A, CXXC5, MIR4653, TMEM184A, SLC50A1, MIR3187, ID1, GPR153, MIR3193, AP1S1, CLDN9, MIR3666, CCDC9, RECQL4,
LRRC14, BOP1, HSF1, PLEKHG2, KBTBD11, MIR181C, MIR181D, FKBP2, LINC00315, TONSL, NRSN2-AS1, GREP1, MIR4530, SMCR2, NRSN2, IRF2BPL, ARHGAP45, MIR3190, CARD10, TOR4A, ZNF581, HES3, CBX8, ZNF580, TFAP4,
ZFP36, TRIB3, KISS1R, TACC3, TMEM129, TRAPPC6A, CEND1, MIR1909, WDR90, BAD, CTXN1, FOS, MIR4321, ATP8B3, BLOC1S3, CCDC85B, FIBP, PIM3, PKMYT1, GSE1, SNAPC2, RN7SL215P, SPRED3, GGN, MNT,
NOS3, ISYNA1, PLXND1, PDZD7, TMEM259, RNU6-2, DPM3, AMH, SFXN3, NINJ1, PGS1, ZNF750, ARID3A, SNORA70, NUDT14, R3HDM4, MIR6821, APC2, TGFBR3L, TAFAZZIN, ENTPD2, CNN2, DNASE1L1, PRR19, NPDC1,
MIR483, ZFP36L2, VEGFB, MIR7114, SCO2, GRIN3B, MDK, LINC01126, MIR4688, PER1, KCNK4, IRF3, ARHGDIA, TCEA2, SOX18, CD248, BCL2L12, TUBGCP6, PEAK3, CDC37, LINC01775, NSMF, HDAC10, PLCD3, FLT3LG,
PSMD8, GFUS, ERCC1, PRMT1, LINC01977, ACBD4, PPP1R35, ENTPD8, FOSB, PAFAH1B3, ZIC2, ICMT-DT, TTYH3, FOSL1, HTRA3, CTSW, PAQR4, ZNF784, PPP1R9B, ICMT, SHKBP1, TYMP, LINC02288, SMAD6, TONSL-AS1,
PLPPR3, RENBP, NR2F6, RPS15, DBN1, SSBP4, ABHD16B, IGF2-AS, SLC19A1, LRRC24, LFNG, MT-ND4, MT-ND4L, MT-TR, MT-ND3, MT-TG, ABCA7, JMJD6, METTL23, RHBDF1, MT-CO3, DNAJC4, HMGA1, MPG, SOX12,
MT-TH, MT-TS2, PIP5KL1, MT-TL2, MT-ND5, TUBB4B, ZCCHC24, MT-ATP6, HEXIM1, MT-ATP8, MT-TK, SLBP, MIR6777, RHOF, RPL13A, PPM1N, MIR33B, LINC00205, LINC01270, IGF2, C19orf25, MAP2K7, MT-CO2, MT-TD, MT-TS1,
LINC01089, POFUT2, CIMAP1B, PDE4A, JAG2, SETD1B, SPATA2L, MAST1, CHRM4, LINC00963, MIR6835, MIR4673, MT-CO1, MT-TY, MT-TC, TPD52L2, GABARAP, MT-TN, SNORD32A, MT-TA, ST6GALNAC4, VAMP2, MT-TW, MIR6893, RPL10,
SNORD33, MLLT10, MRPL43, SNORD34, PRR7-AS1, SNORD35A, MT-ND2, ABHD17A, MT-TM, MT-TQ, PHF23, FGFR3, MT-TI, NELFB, MT-ND6, TWNK, CRIP1, SAPCD2, GLIS2, MT-TE, MT-CYB, MIR6883, RTBDN, CATSPERZ, TNRC18,
ZIC5, SKIDA1, NCAPH2, PRR7, LINC00473, MCRIP2, RTN2, INTS1, LMF2, TBC1D17, MT-ND1, CHAC1, KCNH2, TEDC1, MT-TL1, C8orf82, MIR22HG, KREMEN2, METTL26, AHNAK, DDIT4-AS1, CDK5, FGFRL1, LMTK3, WDR81,
NAA10, BICDL2, LINC00602, STPG3-AS1, P4HB, BEST2, ARHGAP4, ST6GALNAC6, MIR5088, EFEMP2, AHNAK2, MAPK12, PFN1, FCHO1, DDIT4, ENO3, MGAT4B, PNKP, CIMIP2A, RPS11, CIAO3, AKT1S1, ANO8, AZU1, GTPBP3,
CAPN10-DT, MT-TT, CAPN10, SQSTM1, SAMD14, HSP90AB1, SLC4A2, NOTCH1, DUSP1, MT-TP, IRF2BP2, SELENOO, SCX, STPG3, CKB, TRPT1, SNORD35B, MT-RNR2, MT-TV, NALT1, ALYREF, MIR4674, PSD, MIR6747, STK11,
NUDT22, PDE10A, ANAPC11, DPM2, ZNRD2-DT, ZNRD2, REX1BD, SH3BP1, ZCWPW1, LAMA5, MAFF, MAPK8IP1, LMNB2, FAM89B, NPB, RPS21, VPS9D1-AS1, MEPCE, TRMT61A, MIR3188, TBC1D24, ADSS1, MIR6848, ESRRA, GRINA,
TAF6, CNPY4, RN7SL619P, EEF1G, JUND, MT-RNR1, MT-TF, EGFL7, MAPK11, LTBP3, ACD, ATP6AP1, CDC34, PARD6A, MIR6787, ISG20, UAP1L1, RNU6-993P, SLC34A3, SMAD7, MXRA7, ELP5, GDI1, C20orf181, GRAMD4,
UPK2, SLC67A1-AS, CSNK1D, C8orf58, ADGRA2, MIR150, EMD, BCL9L, SLC67A1, GADD45GIP1, SBNO2, DVL2, SHC2, AEN, RAD23A, MIR6515, CTDNEP1, CALR, MIR657, HIP1, NTN3, MIR22, FBXL15, MIR4492, ANKMY1,
SPACDR, SCARF1, MIR4648, PLA2G6, MIR4316, PRKACA, FGF22, CLBA1, PLEKHJ1, LINC01770, EPN1, KCTD2, MIR1915HG, UBALD2, ZNF865, EHBP1L1, PDLIM7, DPH1, POLRMT, EFNA3, MBLAC1, VWA1, CUEDC2, MIR3065, MIR4740,
CRIP2, PDLIM2, LRRC8E, SERPINE1, MIR6088, VASP, MIR1915, SGCA, PPFIA3, SLC16A3, MFSD11, HCN2, CRH, FIZ1, C19orf73, RNU6-362P, HOXD8, MAZ, TSLIG3C, FAM50A, RNU6-9, ZNF524, MED16, BAHCC1, SF3A2,
RNF224, PRRT2, VPS18, MIR636, RNPEPL1, MAP1S, C16orf86, RIN1, WDR18, RNA5SP463, NOXA1, EXD3, AP3D1, PIH1D1, REEP6, PCSK4, SH3BP2, RILP, DOT1L, TRABD, ATG9B, LINC01220, FARSA, ENKD1, CYTH2,
GLIS2-AS1, ALDH16A1, MINCR, PLEKHH3, SAMD1, PCYT2, MCM7, MRPS18A, MIR6789, PSMG3-AS1, RPS16, GATD1, MIR1199, HOXD9, AP4M1, SRSF2, PTOV1-AS2, NECTIN2, SUPT5H, AGAP2, SLC25A11, RN7SL573P, MISP3, PGP, INAFM1,
SMIM29, MIR3621, RNF167, MIR146B, ASF1B, CCAR2, MIR6768, ZNF276, MIR8085, LRRC26, PAGR1, CYSRT1, TRIM8, SREBF1, DAND5, CDC42BPB, SERPINF2, VPS28, MIR4750, RN7SL688P, C19orf67, ATP5PD, VPS9D1, CHD3, PDGFRB,
FARSA-AS1, BRICD5, ASIC3, TEDC2, WFIKKN1, HCFC1-AS1, LINGO3, TMEM210, SNORD118, SLC1A5, TMEM145, HEXIM2, TLCD1, DAZAP1, P2RX2, TMEM278, MIR5093, NAA38, NAT16, SCAMP4, PKN1, ADAT3, TMEM107, BAIAP3, RNY4P36,
KMT2B, PSMG3, LBHD2, EXOC3L4, ARHGEF1, HYAL2, CEBPB, MIR7112, CDKN2A, ABCB8, LINC01730, FLNA, TSPAN31, RN7SL473P, CDKN2B-AS1, INF2, TMEM91, HSPB1, MICOS13, PHLDB1, NEK8, TMEM105, CEBPB-AS1, ANKLE2, HCFC1,
MIR1227, FCGRT, MIR1229, MIR4749, ADM5, ANKRD13D, SEMA4C, TLCD2, RNF126, HSD11B1L, MIR4647, SH2B2, CD79A, HOXD3, FUT7, HSD17B1, RNF208, MIR5695, COASY, RHOC, MICALL2, TMEM187, SYCE2, MARCHF9, CBLC,
HOXD-AS2, RN7SL752P, ZNF579, GLI4, MVP, CFL1, OCEL1, SNORA48, RALGDS, PRCD, DGAT1, MIR6813, TGFB1, EFNA4, ZNF696, MIR4285, NHERF2, SNORD10, ARRB1, AP5S1, EIF4A1, DUSP4, SLC43A2, RN7SL600P, ANKRD13B,
SNORA67, KLHDC7B, LIN7B, CDKN1C, MIR6858, E4F1, SERTAD1, TRIB1, PTOV1-AS1, CD68, SPRED2, CDK4, LINC01569, C11orf68, RN7SL219P, ABHD8, DRAP1, DUSP28, GAMT, DDA1, PRR36, CBX4, TPRN, FREY1, TRAF4,
NR1D1, NPW, SNORD4B, ZNF598, PTOV1, MMP25, SCRT1, DBP, RPL18, TMEM203, MIR7-2, NDOR1, SPHK2, SNORD42A, GRIFIN, TUSC2, UCKL1, AK1, PPAN-P2RY11, PPAN, CNTNAP1, DLGAP1-AS1, ANGPTL6, ADAMTS1, ANKRD65,
USP3, NEAT1, CCND1, CLN8, SNORD105, PHLDA2, PLCG1-AS1, BMF-AS1, SNORD4A, JAK3, LINC01271, SCAF1, ZSWIM6, MIR4257, PCBP4, ABHD14A, BCL3, MISP, BABAM1, LINC00322, MOGS, WBP1, LINC01970, ISL2, HYAL1,
TRAPPC9, EBF3, UBA52, GIT1, TSEN34, ANAPC2, MBOAT7, SSNA1, SNORD105B, LINC01273, MLX, MIR4672, ABHD14A-ACY1, PACS2, PLCG1, UCKL1-AS1, AMZ1, MIOX, IQCN, CNOT12, C2CD4C, LINC01451, MIR106B, PCGF2, TUT1,
CLDN7, MTCL2, UBE2I, MLST8, MPDU1, MIR93, MIR6797, P2RY11, BRF1, BHLHE40-AS1, BCAM, MIR301B, FAM20C, MIR25, SERTAD3, MIR130B, RGS19, ENG, LMNTD2, PDXP, RASSF7, ZNF512B, INO80B-WBP1, CCR10, INO80B,
SACK1E, BSG, CPT1C, MAN1B1-DT, NAB2, SIRT7, RNA5SP462, MED29, BHLHE40, MIR3619, OPRL1, STIP1, NDUFS7, ID3, RASIP1, MAN1B1, PAF1, PEDS1, C20orf204, PEDS1-UBE2V1, SDF2L1, MIR1181, TMEM59L, NAT14, FBXO24,
GIPR, MIR126, HES7, NAGLU, PRKCD, FERMT3, SNORD42B, MIR210, ZNF358, SLC35B2, MIR210HG, ABCA2, TRMT112, PRDX5, CRLF1, LRRC56, PPP1CA, RPS6KB2, HRAS, CCDC97, MIR1250, ANGPT2, AIP, MRPL53, TIMM44,
LINC02139, ADAMTSL4-AS1, SSC5D, LRCH4, SNX33, AP2S1, RN7SL836P, LRCOL1, RARA-AS1, RNA5SP440, MACROD1, NEMP1, PLXNA3, PUSL1, MIR6727, MIR324, MUS81, LINC02354, ZBTB46, CSNK1G2, ATP6V0C, EML2, MFNG, ACAP3, RRAS,
PSMB3, POLM, MAFG, MILIP, IMP3, CARMIL2, PPM1J, LINC02166, MAP2K3, LRRC25, BRMS1, CARD19, RN7SL66P, MZF1-AS1, UBE2M, AKT1, LAMA5-AS1, GLI3, CDC42EP1, BORCS6, TAS1R3, MIR642A, ADAMTSL4, CISD3, CARNS1,
STRN4, AGO2, NTMT1, PRR34, METRNL, CBX2, NACC1, RTN4RL1, RPL23A, FKRP, LTC4S, POLR3K, NXPH4, MEIS2, MIRLET7BHG, HMG20B, ZNF34, ECE1, INTS11, CPTP, ZNF395, B9D1, PRR34-AS1, RNU7-160P, TGM2,
RPS6KB2-AS1, MAPK7, ZBTB42, POLR2I, SYNGR3, MFSD12, LINC02908, HYAL3, GZMM, NAA80, ERICD, SPAG7, MIR6752, PEAR1, IL11, CCDC57, LINC01679, HOXD10, GIPC3, ACVRL1, PTPRCAP, CYC1, MTA2, ZNF213-AS1, ZNF521,
MCOLN1, RNU6-236P, MIR6850, MIR2277, CHCHD10, MMP11, MIR1179, TRMT1, NQO2, MDS2, LINC01011, RN7SL395P, MIR5787, RNU7-1, MRPL58, MC1R, MIR6808, GP1BA, SNRNP25, RPL8, GFER, NOXO1, RAB34, RNU6-384P, TBCB,
CHMP2A, HS3ST3B1, ACY1, RNU6-866P, ABHD14B, LTO1, TLE3, WNK2, C12orf57, DVL1, TMEM134, EML2-AS1, TUBB3, AP3M2, SPESP1, TEKTIP1, PCOLCE, PHRF1, TBC1D10C, COPS6, MIR6782, LINC00554, NOC2L, KLHL17, FSTL3,
DNASE1L2, PTPN6, ADAM15, ZFPM1, GPAA1, MRPL20, IZUMO1, CASKIN1, RAB3IL1, GNAI2, ARMC5, CORO1B, PTGER1, ANKRD9, ADM2, SLC26A1, ASS1, SOX15, PERM1, PCOLCE-AS1, BCOR, CYP2W1, MIR629, TNFRSF1A, PRKD2,
AEBP1, MYO1C, TMEM121, ZNF628, ANP32A, RNF223, MCL1, DDAH1, IFI30, ANKRD39, PITPNM1, RN7SL657P, NIBAN3, SMCR5, MIR6864, HPCAL1, GPSM1, TTC31, CCDC142, RN7SL391P, ANKRD23, DLG4, SETD1A, CCN1, GFRA1,
GGA1, TSC22D4, TMEM190, FOXC1, SAP25, C6orf47, SLC39A4, MXRA8, C11orf96, SYT5, MPV17L2, MIR6865, CUTA, CTDSP2, CDKN2B, FSCN1, DLGAP1-AS2, HES4, SEPTIN1, CSRNP1, SSH3, ISG15, AGAP2-AS1, SERPINB6, B4GAT1,
TUBG2, NOTCH3, RTKN, C6orf47-AS1, MIR612, DDX39A, PEX16, MIR4298, TMEM151A, C10orf95-AS1, SPON2, SEC16A, PHF1, LINC01993, CTBP1-AS, PLPBP, TMEM198, MIR330, CHPF, DNLZ, FLNC, C9orf163, LINC01703, SLC17A7, LSM4,
RPS9, SYNGAP1, GARIN5B, C22orf15, CATSPERG, MFAP4, NR1H2, PLEKHN1, CSNK2B, TMC4, MIR6847, MIR4722, ASPNAT, ORAI3, HLA-DMA, CHTOP, B9D2, CENPB, CDC25B, SLC52A2, ZNF497, EPAS1, ZBTB32, UPP1, HRC,
EIF5A, RNA5SP473, BAG6, C9orf50, ZNF213, COX19, PRTN3, APOM, S100A13, BRD2, KLHL26, LSP1, UBTF, TECR, LINC00523, ATXN7L3, DYNLT4, SAMD10, FASN, CATSPERQ, CABP4, PTK6, GPS2, MZF1, LINC01962,
PHF13, GPANK1, SLC16A5, SLC2A4, GPR152, TOR2A, CDK9, MIR3960, IFRD2, CDK2AP2, SIX5, EXOSC4, STC2, ZIC4, SCARA5, MIR4505, CA11, TAFA3, PIK3R2, CCDC116, ADM, UNC45A, LINC02048, MATCAP1, CTU2,
DLX2, SSRP1, RNF166, S100A1, LKAAEAR1, FAAP20, TBXA2R, MIR4726, DLX2-DT, RPL36, CCNL2, SAE1, SENP3-EIF4A1, MIR3189, RASSF1-AS1, OGFOD2, C10orf95, TET3, ADAMTSL5, ZNF623, SH2D3C, CACTIN-AS1, MAEA, TGFB1I1, POLR3H,
SLC20A1, TNFRSF6B, BTBD19, SBF2, TRIM7, FBXL14, DOCK6, FADS3, RNU6-1238P, CAPNS1, TMED1, PLK3, RN7SL385P, MIR6807, EXOC3L1, RHOG, TSR3, GNPTG, CREB3L1, ZC3H4, OVOL3, ANKLE1, KLHL21, NETO1, C19orf38,
FOXP2, ZNF263, GRK2, DM1-AS, RN7SL156P, AMDHD2, TCIRG1, LINC00921, MIR4691, RN7SL155P, COLGALT1, YIF1A, LRFN3, MIR6793, E2F4, SPEF1, G6PC3, LINC01586, SPACA4, MIR7113, FOXCUT, H6PD, IGFLR1, MIR639, SLC29A1,
ZNF837, THBS3, TBL3, MIR10B, DNAJB1, MIR6090, LINC00967, RPL18A, MTX1, CPSF1, IL12RB1, HOXD11, USHBP1, RNA5SP296, PTDSS2, PRPF6, COL6A1, C2CD2L, AMPD3, NDUFS8, MAP1LC3B, SENP3, SEMA3B-AS1, ACADVL, PEX11G,
FBXL6, RNF44, MIR647, RAI1-AS1, SEMA3B, PGLS, POLG, GSTZ1, POMT2, EIF3G, ALOXE3, MAST3, MIR339, DCST1-AS1, AGRN, MARCKS, H2AX, SYCE3, RAB11B, ZNF517, RAB11B-AS1, HDDC3, ATG101, MAMSTR, CDHR2,
YDJC, MIR4999, GPR146, ZSWIM4, LARGE2, CDH4, RAB3A, CSTB, HOXD4, SIN3A, CCDC85C, RHPN1, RPS5, ADAMTSL2, DGUOK-AS1, MXI1, MIR99B, RAB40B, MIR7847, HDAC7, COX6B2, PALM3, MIR4754, ZCCHC3, ZIC1,
ATF4, MIRLET7E, SWSAP1, DNM2, IDUA, NICOL1, MIR638, TMEM238, USE1, NELFA, DGKQ, TUBB, MIR6838, PYCR1, PPP1R27, NUMBL, MDC1, ZNF503, ZNF503-AS2, TPI1, MIR125A, ANGPTL4, INPP5E, MIR3132, CFD,
MRFAP1L1, SPACA6, SPC24, RHPN1-AS1, P2RX3, EEF2, SPACA6-AS1, MAN2A2, LBX2-AS1, ITPRIPL2, HEY1, RNU6-1157P, MIR4710, LINC01607, ARL6IP4, MOSPD3, MADD, KCNC3, SNORD37, ELANE, PRMT2IP, JUN, QPCTL, TRIM41, LBX2,
RPL28, CDX1, SNRPD2, RNF151, GNB2, CEBPD, MIR4638, MRPL34, MLLT6, PTCH1, S100P, RPS19, FBLN1, MIR1914, ZNF48, RPS19BP1, JUN-DT, PKNOX2, LRP1, SEPTIN5, PKNOX2-AS1, LINC02489, TRPM4, KLF11, DYNLT1,
SPRY4-AS1, LENG1, MAF1, TM7SF2
